coronary disease; coronary heart disease
Homo sapiens, Harmonizome dataset GAD Gene-Disease Associations

disease cluster belonging to disease group cardiovascular (Genetic Association Database)

Set type: disease
Association: gene-disease associations curated from genetic association studies
Measurement: genetic association by data aggregation from genome-wide association and other genetic association studies

Genes (63):
IL18, LPL, TNFRSF1B, ADH1B, PTGS2, SLC6A4, GSTM1, SELP, PPARG, NOS3, IL1B, VAMP8, CBS, ALDH2, ADH1C, ABCA1, LIPC, GCH1, HBB, MTR, LDLR, GNB3, TGFB1, CETP, TP53,
APOB, HFE, MMP9, PALLD, AGT, SNX19, NOS2, APOC1, ADAMTS1, CYBA, ACE, MYH15, APOC4, AGTR1, PON1, IL6, HSPA8, F7, PLA2G7, IL10, SELPLG, GSTT1, KIF6, TNF, CCR5,
APOC2, APOA5, LPA, ESR1, ICAM1, MTHFR, MMP2, ITGA2B, F2, CFH, NOS1, APOE, F5
